Organism: Schizosaccharomyces pombe
Source: Gene Ontology annotations
Aspect: cellular component
Evidence codes: IBA biological aspect of ancestor; IEA electronic annotation

Genes annotated directly (3):
- trm11: part of, IEA
- trm8: part of, IBA
- trm82: part of, IBA

Further genes annotated to more specific terms (3):
trm61 trm6 trm112

GO term: tRNA methyltransferase complex
A multimeric protein complex involved in the methylation of specific nucleotides in tRNA.
Identifier: GO:0043527
Parent terms: is a methyltransferase complex
Child terms with annotated genes: tRNA (m1A) methyltransferase complex (2); tRNA (m2G10) methyltransferase complex (2); tRNA (m7G46) methyltransferase complex (2)
